# chorion

Organism: Drosophila melanogaster
Source: FlyEnrichr library Anatomy GeneRIF
Set type: genes linked to the term through PubMed papers that mention both

Genes (13):
Cdc7 chif Cp36 fs(1)M3 fs(1)N mir-276a mir-318 pnut Pxd spn-A spn-B tim wde
